Set: PMC11039397__GA1
Species: Homo sapiens
Database: Harmonizome dataset PFOCR Pathway Figure Associations 2024
Description: StemRegenin 1 attenuates the RANKL-induced osteoclastogenesis via inhibiting AhR-c-src-NFKB/p-ERK MAPK-NFATc1 signaling pathway (Pathway Figure Optical Character Recognition, )
Study: PMC11039397
Link: https://pfocr.wikipathways.org/figures/PMC11039397__GA1.html
Set type: pathway
Association: protein-pathway associations extracted from figures in published literature
Measurement: association by literature curation

Genes (8):
ARNT, ACP5, CTSK, NFATC1, AIP, AHR, DCSTAMP, ATP6V0D2
